Disease: Carey-Fineman-Ziter syndrome
Species: Mus musculus
Database: Alliance of Genome Resources disease annotations
Description: A syndrome characterized by hypotonia, Moebius sequence (bilateral congenital facial palsy with impairment of ocular abduction), Pierre Robin complex (micrognathia, glossoptosis, and high-arched or cleft palate), delayed motor milestones, and failure to thrive.
Identifier: DOID:0080194
Synonyms: Congenital nonprogressive myopathy with Moebius and Robin sequence; congenital nonprogressive myopathy with Moebius and Robin sequences; congenital nonprogressive myopathy with Moebius sequence and Robin sequence; Moebius sequence, Robin complex, and hypotonia
Parent terms: is a muscular disease; is a Moebius syndrome; is a Weissenbacher-Zweymuller syndrome
Child terms with annotated genes: Carey-Fineman-Ziter syndrome 1 (1); Carey-Fineman-Ziter syndrome 2 (1)
Evidence codes: IEA electronic annotation

Associated genes (1):
- Mymk (myomaker, myoblast fusion factor): implicated via orthology, IEA based on mymk (Dre)

Further genes annotated to more specific terms (1):
Mymx
